# ZNF335 (zinc finger protein 335)

Organism: Homo sapiens
Source: ChIP-Atlas target genes
Method: ChIP-seq peaks within 1 kb of the transcription start site, averaged over public experiments; at most 1,000 genes are listed

Genes ranked by mean peak score (1000):
TSNAX, CACTIN, GOSR2, PDAP1, BUD31, PES1, STK36, RNF25, PAF1, RBBP5, ZCWPW1, MEPCE, PAK1IP1, C6orf52, GORAB, ZNF383, ZNF576, IRGQ, C19orf48P, VPS50, HEPACAM2, EXOSC5, BCKDHA, PIN4, UPF2,
SRD5A1, MRTO4, EMC1, LMAN2, SUPV3L1, HSPA9, NVL, RPL35A, DRC9, EFTUD2, DNAAF19, COXFA4, ICE1, TMED1, AXDND1, EIF2S3, TBCK, AIMP1, XPNPEP3, ST13, VDAC2, COX7A2L, RPL21, OSGEP, APEX1,
POLR3F, DZANK1, SEC11C, RWDD1, ZRANB2, POLR2E, SELENOF, HS2ST1, MRPS7, GGA3, SUDS3, RXYLT1, USP1, RPS23, ATP6AP1L, NUP85, DSTYK, RBKS, BABAM2, RPN1, ZNF335, TTC8, IPO13, PSMG2, CEP76,
STAM, ANAPC7, PNO1, PSMD12, ATP5MG, SEC61B, ALG2, COMMD1, CCT4, DDX39B, CMTR1, NME6, SRSF11, LRRC40, TAF9, RAD17, AK6, AP3M1, ADK, MAPKAPK5, NUP205, DCTN1, SLC35B1, TMEM43, CHCHD4,
DPH6, NSMF, RPS27A, CLHC1, VCF1, MTNAP1, FAM222B, BLCAP, XRCC1, GADD45GIP1, ZNF234, OAZ3, MRPL9, FARSB, CPVL, CHN2, UFM1, NRDE2, CDC73, DNAJC28, PTGES2, ZNF585A, EFNB1, SART3, ISCU,
PINLYP, CNPY2, PI4KB, TOMM20, NPAS4, ZNF81, PCBP1, REXO1, STAM2, ZNF397, RABGGTB, PROSER1, NHLRC3, SUCLG1, LYRM4, FARS2, PSMD1, EIF4H, SMC2, MRPS5, MPI, VTI1B, TMEM115, NDUFA10, GOLGA5,
RPS29, LRR1, XKR7, PA2G4, TM9SF1, NAT10, PDHX, APIP, PRDM10, RABL2B, BAG6, GTF3C4, DDX31, MTREX, DHX29, RBCK1, CACUL1, WDR47, ZNF891, ZNF10, CHD8, ZFAND4, RPS12, CNOT4, DNAL4,
HACD2, STK33, EHMT2, C2, ZGRF1, LARP7, ZNF529, HECTD3, RABL2A, ALKBH5, ZNF546, IQSEC3, STRADA, TRAP1, RPS10-NUDT3, RPS10, PCM1, RBBP9, SF3B3, COG4, DTD2, HSPA1B, CCDC43, NELFA, EIF4ENIF1,
TSN, MRPL58, HADHB, HADHA, MRPL38, GPX3, ACTR10, MED11, MRPL33, NCLN, GPX1, ZBED3, MICOS13, HSD11B1L, ZKSCAN8, TM9SF4, CCNT1, CS, ZDHHC18, DNTTIP2, ERAP1, IPO4, CEP128, ZNF420, RPS24,
CAPN10, SDR39U1, PTK6, ARHGAP11A-SCG5, ARHGAP11A, LSM2, FAM162A, MIX23, ZNF585B, TSACC, CCT3, CAPRIN1, RPL7, RDH10, H4C16, CAMLG, ANP32E, TTC33, ZNF583, TFCP2, SPCS1, GLT8D1, CNIH4, UROD, BICRA,
ZNF527, CBLL1, GLRX2, COMT, GPANK1, CSNK2B, CENPBD1P, TBP, PSMB1, MAP3K10, ARHGAP28, SKP1, THG1L, VARS1, BARHL1, TOE1, MUTYH, ZNF444, HTR5A, ZNF233, ZNF112, KCTD2, ATP5PD, UFSP2, ENDOV,
DHX15, DYNC1LI2, UBE2I, POGK, MDP1, RPP40, POLE3, C9orf43, HRH3, ATP6V0D1, OPA1, ZNF615, ZMYM6, RPS6KB2, PRR3, GNL1, LONP1, CATSPERD, LRRC8D, PBXIP1, MIGA1, SMIM13, FBXL12, CPLX2, TMEM94,
DEGS1, ZNF830, CCT6B, ZNF565, ZNF146, ACADM, SAMD4B, ASH2L, MTRNR2L2, DNAJC14, RANBP2, DGKZ, KIAA1191, CHMP3, ZNF790, GLRA1, ZSCAN22, CELSR3, CAT, ATP5F1D, UCHL5, RO60, CIAO2A, TTLL12, EIF4A3,
TRPC4AP, CXXC1, TANGO6, ZNF566, TRIP4, DHRS4, DMAC2, PSMA2, MRPL32, CRY2, SRRM2, TRUB2, COQ4, ZNF446, HDHD2, ZNF133, TAF1A, DMAP1, NDUFAF1, TOMM40L, TACO1, NPPB, ZSCAN2, THTPA, RAB37,
CELF3, NFKBIL1, ATP6V1G2, L1CAM, VIPAS39, AHSA1, PRKAR1A, RPL26L1, GALM, SPINT2, MEGF10, CHMP2B, SSR3, PHLDB3, WDR7, CLTC, PCTP, TPRKB, PRR14, NMT1, DCAKD, TIMM13, TRAPPC4, RPS25, KMT2B,
ZNF549, CRADD, ZNF382, PEX26, CYB5R4, TENT4B, DTX4, TRIM27, TRMT11, RNASEH2C, OSGIN1, KAT7, TAF8, PRORP, PPP2R3C, PCBD2, ZFP30, SNAP47, JMJD4, PEF1, THOC3, MEX3A, LMNA, SH2D6, NDUFA2,
IK, TCHP, MAPK14, ABRAXAS2, EDC3, ATP5MF-PTCD1, ATP5MF, BCDIN3D, CCPG1, PIERCE2, ZNF284, CMSS1, THRA, RNF40, CFAP119, ZNF227, DUS2, DDX28, NEURL2, CTSA, TINF2, APOBEC3C, KLHDC4, ZC3H11A, TMPPE,
GLB1, ABCB8, SEPTIN9, HAUS5, DFFB, CEP104, NUCB1, INSR, RFT1, SFMBT2, ZNF584, TBC1D32, ZNF225, MTRNR2L8, TPCN1, ZNF461, DUS3L, UPF3A, PDCD6IP, ZNF786, ACTR8, DLL3, SLC35G2, COMTD1, KRCC1,
RNF32, SLC35E2B, CNOT1, ATP6V0B, ELOVL2, ZNF605, CCN5, CAPNS1, NBPF1, BLOC1S5, ZNF354B, MNAT1, MTIF2, EEF2K, FAM133B, PDCL3, SMARCC1, EPHA10, CASD1, BCAS2, SLC39A3, NDRG4, CDC25A, KCNIP3, MIS12,
DERL2, TESK2, ZNF471, SERPINI1, PDCD10, PPP1R12C, PPARGC1B, MRM1, TMEM217, TBC1D22B, SOCS1, LGALS3BP, SFPQ, ZNF230, LTA4H, HLTF, CDK5RAP1, TCTN1, TAF5, KAT5, RNPS1, AGGF1, COPS8, TBXA2R, PCIF1,
GINS3, CC2D2B, TMEM14C, NDUFS1, EEF1B2, NDUFB2, TMEM167B, STAT6, HOOK2, APMAP, ZNF155, ZNF829, ZNF568, URB1, PFAS, MRPL54, APBA3, SCNM1, LYSMD1, KPNA6, LRP11, MCM9, ZNF140, MRS2, TAF6,
CNPY4, INVS, ERP44, NR0B2, NOL3, YIPF2, TIMM29, ERAL1, ZSCAN12, ZUP1, STXBP5L, ZNF570, MRPL24, ZNF200, DRD2, ACAA2, STK10, NPDC1, DARS1, SUPT5H, L3MBTL2, ZNF571, ZNF540, IFNGR2, FGFR1,
PPRC1, ETFRF1, DPF1, DNAI7, MCU, SGF29, SARAF, ZNF274, ANKEF1, MDM4, GPN2, ZNF2, SLC26A11, SGSH, BLOC1S2, PSMG4, MRPL55, PGAP2, LIN9, RPP14, HTD2, SNN, SDCCAG8, CEP170, SMIM29,
SERINC2, ZNF569, MARS2, TOX4, RAB2B, C16orf86, YBX3, SERTAD3, PSMD7, SF3B5, MRPS15, POLR1D, LNX2, IGDCC4, ANK1, CELF6, SYMPK, FOXA3, ORMDL3, TFEB, PGLS, ZFP90, PHPT1, RPS5, SLC25A17,
TBPL1, MDGA1, TMBIM4, IFT38, CRISPLD2, TRIT1, CMTM3, RTEL1, RIC8B, KATNA1, LUC7L, SRSF9, DYNLL1, NCOA4, OS9, PPP1R12B, FAF1, SLC12A5, SCAND1, MFF, AIRIM, RAB5A, EFHB, CREM, RTRAF,
MED15, ZNF460, ZNF26, ABCF1, NRARP, RAB5IF, KIF18B, RBM42, DFFA, PGAP4, LIMK2, TRIM67, SEPHS1, MARCHF5, CPEB3, AMT, SLC2A1, CLPTM1, MAZ, CEP162, SDHAF1, PMM1, PLK2, CNPY1, POMT2,
GSTZ1, FAN1, PSMB4, KPTN, PPIG, MRPL27, EME1, CCDC59, PPP1R3F, RPGR, AP5S1, SLC25A28, DBF4B, HIRIP3, LRFN1, LINS1, ASB7, ZNF221, MTRF1, ZNF189, TMEM38A, SMIM7, MRPL50, PCYOX1, MXD3,
WDR81, CDC42BPA, ZNF548, SLC18B1, TSLIG3B, TYW3, CRYZ, EHD3, DMKN, CAPN14, POM121, CARM1, ZW10, RABAC1, KLHL12, GHR, CDT1, GATAD2B, PSMC3, ZNF226, RDH11, DHX8, TMEM101, B3GALNT2, PPP1R3D,
HK1, FAM217B, CDIPT, SF3B2, CDIP1, TSPAN15, RMND1, KIF20A, BRD8, DCPH1, PPIH, LRP1, ZNF850, ZFP14, GPSM3, ZNF223, LARS1, TOR1B, SNAP23, DESI2, PIGBOS1, PIGB, RPL41, TMEM9B, CRNKL1,
CFAP61, COG2, PRRC1, NICN1, COA3, CNTD1, PDP2, SLC35F3, REEP5, PSMD8, ZSCAN31, POLR2J3, GID4, ATPAF2, DNAJC18, ZFP91, NAGA, ZDHHC16, EXOSC1, PROSER3, MFN2, DDAH2, ADCK1, ZNF629, SRP54,
VAX2, ACP6, RPS6KA4, SLMAP, C2orf69, TECR, DNAJB1, TULP2, GTF2B, SOD2, NUDT19, ZNF224, VAPA, NDUFV1, LEMD2, CALCOCO2, ITSN1, CRYZL1, WDR87, SRSF10, SIPA1L3, LMF1, TMEM186, PMM2, PLEKHG3,
MFAP3, FAM114A2, ZNF438, AMZ2, ZNF345, ZNF350, BUB1B, TIMCC, NRSN2, ZSCAN5A, EIF3D, ADSL, VKORC1, SSTR2, GM2A, NXT1, ARSG, UNK, MICB, TMEM181, P2RX5, SNAP25, H4C3, MCAT, ZNF792,
NEU1, TARBP2, PTCD1, HSPH1, CPSF4, HMGCL, GOLGA7, SMARCAL1, DSE, VPS33A, SMPDL3A, ZNF181, RMND5B, LIMD1, ADAT1, LZTR1, MTMR2, ABHD16A, ZNF473, VRK3, SLX1B, SLX1A, BOLA2B, BOLA2, STX16,
POLA1, EIF2D, FTL, ZNF33A, TMEM59, FAM86B1, CREG2, KANSL2, ABHD12, RPS11, XPO5, POLH, VCL, HEXA, TPR, ODR4, GPR137, FAM53C, CDC25C, ZNF691, NFIX, ALS2, TOP2A, GON4L, PTP4A2,
PSMA5, LAGE3, GPR3, TES, ZNF260, RDH14, PINK1, EDEM2, CACYBP, ANKLE2, TPRN, NARS1, BMS1, CFDP1, SLC2A11, ATP13A1, CHGB, CEP20, ANKRD28, UBR2, RPL34, SLC25A19, CIC, ZNF487, FAM185A,
NOP16, HIGD2A, TMEM131, ABCC6, INTS1, CTSL, MEN1, LOC100289561, TMEM129, TACC3, ZMPSTE24, COG3, CLN5, TAP1, PSMB9, PHLPP1, CCDC34, FNIP1, PDPN, THAP1, TSR1, SGSM2, PIGW, MYO19, SLC71A1,
GOLM1, FBXL19, BOLA2-SMG1P6, ZNF45, TLX3, LRRC45, CIBAR2, CENPX, THAP11, RANBP3, ZNF202, MXD1, GABBR2, OGA, MRM3, HCFC2, GLT8D2, GLOD4, TDRKH, ORC5, GINS1, DNM1L, ENOX2, SLC25A16, DCXR,
TMPO, NDUFS2, CATSPERG, XPC, PHC1, LSM3, ZNF169, PPIP5K2, GIN1, CLINT1, FAM234B, CYBA, ZNF165, RNF220, EIF3L, ANKRD54, NUF2, CPLANE1, AKR1A1, FRA10AC1, RNPC3, EPM2A, TMEM9, ARPC1A, NOP58,
LOC101927572, ALKBH6, RBM22, SGMS1, LEMD3, SZRD1, WASF2, ADO, CAPZA2, ZSWIM8, MTMR9, CAMTA2, BNIP3L, RC3H1, TAS1R1, NOL9, TBC1D30, SNRPG, CDPF1, GTF3C5, AP2B1, ZNF613, H4C8, COPS7B, C1orf56,
GDF5, SNRPA, ACTMAP, DIP2A, RPS15A, ZNF428, RFX6, VEZT, TMTC3, RIOK3, MARCHF7, FGD6, CEP290, BRIP1, MIA3, NAGLU, SHOC2, BBIP1, STARD10, ATG16L1, METTL26, IRF2BP1, ZNF268, AARSD1, YJU2B
